Organism: Canis lupus familiaris
Source: Gene Ontology annotations
Aspect: molecular function
Evidence codes: IEA electronic annotation

Genes annotated directly (1):
- HCN4 (hyperpolarization activated cyclic nucleotide gated potassium channel 4): enables, IEA

GO term: voltage-gated potassium channel activity involved in SA node cell action potential depolarization
Enables the transmembrane transfer of a potassium ion by a voltage-gated channel through the plasma membrane of an SA node cardiac muscle cell contributing to the depolarization phase of an action potential. A voltage-gated channel is a channel whose open state is dependent on the voltage across the membrane in which it is embedded.
Identifier: GO:0086041
Synonyms: voltage-gated potassium channel activity involved in SAN cell action potential depolarization; voltage-gated potassium channel activity involved in sinoatrial node cell action potential depolarization
Parent terms: is a voltage-gated potassium channel activity
